Disease: autosomal recessive intellectual developmental disorder 1
Species: Rattus norvegicus
Database: Alliance of Genome Resources disease annotations
Description: An autosomal recessive intellectual developmental disorder that has material basis in homozygous mutation in the gene encoding neurotrypsin (PRSS12) on chromosome 4q25.
Identifier: DOID:0081177
Synonyms: intellectual disability, autosomal recessive 1; mental retardation, autosomal recessive 1; MRT1
Parent terms: is a autosomal recessive intellectual developmental disorder
Evidence codes: IEA electronic annotation

Associated genes (1):
- Prss12 (serine protease 12): implicated via orthology, IEA based on PRSS12 (Hsa)
